# Aziridine

Organism: Homo sapiens
Source: DSigDB
Evidence: text mining of abstracts

Genes named with it (42):
- ALB (albumin): PMID 23069714, 21426917, 23841591, 24731545, 20681752, 19788388
- BCL2 (BCL2 apoptosis regulator): PMID 22802690, 24123533, 22717365, 21092274, 21366344
- CASP3 (caspase 3): PMID 23135818, 22920856, 24440344, 23794499, 21092274, 20737492
- CBX8 (chromobox 8): PMID 23046752, 24709520, 22570536, 23291063, 23696272
- CD44 (CD44 molecule (IN blood group)): PMID 23968856, 22002934, 24462358, 23179610, 24184196
- CD8A (CD8 subunit alpha): PMID 22886924, 21803104, 20948443, 20117268, 21518728, 23853104
- CDT1 (chromatin licensing and DNA replication factor 1): PMID 20731437, 21638135, 21638135, 21638135, 22838646, 22838646
- CFB (complement factor B): PMID 24644023, 23586307, 23808655, 23681218, 24475877, 24202706
- CXCR1 (C-X-C motif chemokine receptor 1): PMID 22462638, 23364931, 24435592, 23311879, 23742156
- CYLD (CYLD lysine 63 deubiquitinase): PMID 23735836, 22189502, 21776740, 21905691, 19819690, 23932499
- CYREN (cell cycle regulator of NHEJ): PMID 22222384, 23224057, 22629868, 23884164, 24976241, 22815765
- DDR2 (discoidin domain receptor tyrosine kinase 2): PMID 23602276, 22570536, 23794147, 20704346, 21375397
- EGF (epidermal growth factor): PMID 23137397, 23894123, 20694527, 21851208, 21644815
- EGFR (epidermal growth factor receptor): PMID 23137397, 22721724, 23968856, 20950058, 23281933, 23117577
- ELF3 (E74 like ETS transcription factor 3): PMID 22340183, 21838308, 20159707, 22717365, 21092274, 23727288
- F3 (coagulation factor III, tissue factor): PMID 22103128, 23952765, 23291063, 21030074, 24171075
- GTF2A1L (general transcription factor IIA subunit 1 like): PMID 22113400, 21835599, 21999953, 22257227, 23786400, 22522118
- HP (haptoglobin): PMID 21309682, 24096278, 21512505, 23853104, 23853104
- IL2 (interleukin 2): PMID 20335249, 21289984, 24223832, 20117268, 21633673, 21518728
- IL6 (interleukin 6): PMID 24361371, 22888224, 24440344, 21763372, 19913908, 23789706
- INS (insulin): PMID 20181538, 23329483, 22405902, 21526359, 22373818, 24673596
- KRT10 (keratin 10): PMID 23688724, 24273269, 22242960, 20225034, 21356254, 23141903
- LDHA (lactate dehydrogenase A): PMID 20417230, 20878655, 20603165, 24776757, 20564083
- LYZ (lysozyme): PMID 24513459, 21645662, 20417230, 22468687, 21509954, 23841591
- MMP2 (matrix metallopeptidase 2): PMID 20347898, 22311297, 22311297, 23820014, 23820014, 22717742
- NR3C1 (nuclear receptor subfamily 3 group C member 1): PMID 20512934, 24215891, 20851110, 19965930, 23743190
- PHETA1 (PH domain containing endocytic trafficking adaptor 1): PMID 22062119, 23344018, 24720524, 23174670, 24692333, 20945908
- PPARG (peroxisome proliferator activated receptor gamma): PMID 23873676, 21216458, 23808658, 23141903, 24280192, 20078095
- PTK2B (protein tyrosine kinase 2 beta): PMID 20358958, 21911043, 22940215, 22122896, 22619562
- RHO (rhodopsin): PMID 23302641, 23796578, 23486314, 24348039, 22629417, 21890195
- RNASE1 (ribonuclease A family member 1, pancreatic): PMID 23249999, 22826260, 20201569, 20417230, 23403107
- SCARNA5 (small Cajal body-specific RNA 5): PMID 21955528, 24101872, 23281918, 21166603, 22019558, 22242960
- SDHC (succinate dehydrogenase complex subunit C): PMID 22786534, 23203540, 22104403, 21332180, 21890198
- SLC25A16 (solute carrier family 25 member 16): PMID 21324524, 20800628, 20970186, 21105170, 20873710, 23602276
- SLC5A5 (solute carrier family 5 member 5): PMID 21274472, 21851208, 21851208, 21245850, 21245850
- STAT3 (signal transducer and activator of transcription 3): PMID 23425941, 23425941, 24440344, 22904633, 20804176, 20804176
- TAT (tyrosine aminotransferase): PMID 21477858, 22383641, 24508553, 21503355, 20938973
- TCOF1 (treacle ribosome biogenesis factor 1): PMID 22834075, 21593794, 22036880, 22036880, 22633896, 25045265
- TNF (tumor necrosis factor): PMID 22862421, 20970849, 20434215, 20131335, 20828810, 19793744
- TP53 (tumor protein p53): PMID 22764405, 22764405, 20651343, 24476809, 24997481, 24268202
- TRAPPC9 (trafficking protein particle complex subunit 9): PMID 23606911, 23245921, 20004692, 21600251, 24513459, 20864163
- VEGFA (vascular endothelial growth factor A): PMID 21222435, 21899352, 20052738, 20629995, 23766646, 21904456
